Organism: Homo sapiens
Source: Harmonizome dataset GO Biological Process Annotations 2023
Set type: biological process
Association: gene-biological process associations from curated gene annotations
Measurement: association by literature curation

Genes (8):
CEP63, CCNO, DEUP1, E2F4, CCDC78, PLK4, CEP152, MCIDAS

Gene list: multi-ciliated epithelial cell differentiation
The process in which a relatively unspecialized cell acquires the specialized features of a multi-ciliated epithelial cell. (Gene Ontology, GO_1903251)
Link: http://amigo.geneontology.org/amigo/term/GO_1903251
